# GO0005751 mitochondrial respiratory chain complex iv

Organism: Rattus norvegicus
Source: miEAA, miRWalk GO mature

microRNAs (1):
rno-miR-338-3p
